Organism: Homo sapiens
Source: Orphanet rare diseases and associated genes

Associated genes (10):
- BLNK (B cell linker): disease-causing germline mutation(s), PMID:10583958
- CD79A (CD79a molecule): disease-causing germline mutation(s), PMID:11920841
- CD79B (CD79b molecule): disease-causing germline mutation(s), PMID:17709424 PMID:17675462
- IGHM (immunoglobulin heavy constant mu): disease-causing germline mutation(s), PMID:8890099
- IGLL1 (immunoglobulin lambda like polypeptide 1): disease-causing germline mutation(s), PMID:9419212
- LRRC8A (leucine rich repeat containing 8 VRAC subunit A): disease-causing germline mutation(s), PMID:14660746
- PIK3CD (phosphatidylinositol-4,5-bisphosphate 3-kinase catalytic subunit delta): disease-causing germline mutation(s), PMID:22351933
- PIK3R1 (phosphoinositide-3-kinase regulatory subunit 1): disease-causing germline mutation(s), PMID:22351933
- SPI1 (Spi-1 proto-oncogene): disease-causing germline mutation(s), PMID:33951726
- TCF3 (transcription factor 3): disease-causing germline mutation(s), PMID:24216514

Disease: Autosomal non-syndromic agammaglobulinemia
A rare form of agammaglobulinemia, a primary immunodeficiency disease, and is characterized by variable immune dysfunction with frequent and recurrent bacterial infections and/or chronic diarrhea.
Identifier: ORPHA:33110
Parent terms: is a Non-syndromic agammaglobulinemia
